Organism: Homo sapiens
Source: Harmonizome dataset GO Molecular Function Annotations 2023
Set type: molecular function
Association: gene-molecular function associations from curated gene annotations
Measurement: association by literature curation

Genes (7):
- ELOVL1 (ELOVL fatty acid elongase 1)
- ELOVL2 (ELOVL fatty acid elongase 2)
- ELOVL3 (ELOVL fatty acid elongase 3)
- ELOVL4 (ELOVL fatty acid elongase 4)
- ELOVL5 (ELOVL fatty acid elongase 5)
- ELOVL6 (ELOVL fatty acid elongase 6)
- ELOVL7 (ELOVL fatty acid elongase 7)

Gene set: fatty acid elongase activity
Catalysis of the reaction: fatty acid (C-16 or longer) + 2-C = fatty acid (C-16 or longer + 2-C). (Gene Ontology, GO_0009922)
Link: http://amigo.geneontology.org/amigo/term/GO:0009922
